Organism: Homo sapiens
Source: KEA3, STRING.bind library
Content: physical partners from STRING

Interacting proteins (24):
AMOTL2, HSP90AA1, IKBKB, JCAD, LATS1, MAGI1, MAGI2, MAGI3, MAGIX, MOB1A, MOB1B, MOB2, MOB3A, MOB3B, MOB3C, NPHP4, SAV1, SNAI1, STK3, STK4, WWC1, WWC2, WWC3, YAP1

Kinase: LATS2 (large tumor suppressor kinase 2)
